ZNF598 (zinc finger protein 598, E3 ubiquitin ligase)
Homo sapiens, ChEA3 tissue library, endocrine glands

Content: genes co-expressed with the factor in samples of this tissue

Co-expressed genes (300):
U2AF2, VARS1, BCAR1, BCL9L, PSMD3, PRRC2A, SCRIB, FLII, NELFB, FBXL19, TRIM28, TTYH3, CARM1, NSMF, RPUSD1, DVL1, PPP6R1, CSNK1G2, HNRNPAB, BOP1, KHSRP, RAB35, ATXN2L, SNPH, HDGF,
NLGN2, NACC1, LRRC20, INTS1, PPP2R5D, PXN, MYO1C, CIZ1, KRT80, CANT1, HGH1, RAVER1, ARAP3, OGFR, FAM120A, TAF5L, SLCO4A1, PHC2, CDK16, SH3GL1, CTDP1, AIDA, ZNF768, TCF3, TCF19,
LRFN4, AC005077.14, ZBTB12, ZNF668, REXO4, SH3KBP1, TRPV4, ASIC1, DNAJC11, IRAK1, PKN3, CBX8, LSM14B, KLHL17, EIF3B, TOR4A, FOSL1, BICD2, SMPD2, RP13-608F4.5, ATAD3A, SZRD1, ZDHHC8, RP11-1166P10.1, MAPKAP1,
CNIH2, PIP5K1C, SCAF1, CTPS1, ATXN7L3, CSPG5, F12, HRAS, FOXO3B, ARHGDIA, TLNRD1, RCC2, PPM1G, UBTD1, TAF4, MCIDAS, TMEM250, PTBP1, SF3A2, MPZL1, PSMD2, G6PD, TIGD3, HIRIP3, PCBP4,
KCTD17, PIEZO1, CAPN15, JPT2, FTSJ3, PIAS3, S100A16, PKM, YKT6, TUBB, NDOR1, ZNF488, MAP4, NSUN2, TGFB1, CAPN2, PLCB3, MARK4, S100A3, SERBP1, TGM2, SYMPK, TOX2, POLD1, ACTR2,
DAZAP1, POLG, ANKRD52, UBQLN4, NUP188, AKT1, TSSK5P, WNT7B, ELFN2, HDAC7, KRT81, MARVELD1, FBXW5, NECTIN1, RP11-603B24.2, MINK1, PRPF19, AGAP3, ACTN4, LMNB2, ADAT3, SHB, PRR12, MICALL1, LL0XNC01-240C2.1,
TSLIG3A, RIPOR1, CPSF1, NFKB2, SMARCD1, GAS2L1, SMTN, MGAT5B, WNT5B, SEC61A1, TBL3, CDK11B, PLXNA1, LZTS1, GNB1, TMEM184B, ANKRD13B, CEP170B, NIBAN2, RHBDL3, ABHD16B, TFDP1, POLRMT, ARHGAP23, ELK3,
POLR3G, HNRNPL, NOLC1, S1PR5, NOL6, ZDHHC7, MAPK11, WNT10B, TNIP2, PRR14, LOXL2, GNRHR2P1, CNN2P1, PAX2, KIFC2, ERCC2, PROSER1, METTL13, FASN, PLEC, DAPK3, DHX16, PPP2R5B, MYO1B, SAPCD2,
TGFBR3L, MYPOP, EPHA2, TPM4, AGRN, SMC1A, ABR, TMEM51, TAF15, VAV2, SHKBP1, CEP131, ASPHD2, RP11-697E2.6, FLNA, SNAPC4, CTD-2135J3.4, SORBS3, DNMBP, CTDNEP1, VOPP1, FZD2, HNRNPD, TFAP2A, RIPK1,
HSD17B1P1, IPO4, MGAT4B, CENPB, MTA1, SDF4, NKX2-5, TRAM1, TELO2, ENO1, SLC71A2, CUEDC1, NDST1, ZNF784, PA2G4, TAP2, LY6K, RHOQ, NCBP2, CEMIP2, KPNB1, WDR5, RRS1, CPTP, ENG,
SYDE1, RP11-435F17.3, DAXX, G3BP1, TRAF3, SRRT, ZC3H3, MCMBP, LPCAT1, TUBA1C, CIC, ANAPC2, TENT4A, NT5DC2, TPBGL, RNF26, IKBKG, LFNG, RP11-73M18.2, RIN3, UPF1, UCK2, TFE3, TEAD4, VASP,
GEMIN8P4, SLAIN2, SETD1B, SLC4A2, ZNF512B, THAP4, EHD1, PRDM10, MGLL, PTDSS1, TMEM259, FTSJ1, AATF, MFSD12, CDC25B, ALCAM, DRAP1, HNF1B, LZTR1, KRT85, TUBG1, LYPD6, MTMR1, SLC7A5, RFXAP
